Organism: Mus musculus
Source: MSigDB 2026.2.Mm, tumour phenotype ontology

Members (5):
Atad5 Bap1 Fancf Helq Msh5

Set: MPT_INCREASED_GRANULOSA_CELL_TUMOR_INCIDENCE
greater than the expected number of neoplasms derived from somatic cells of the sex cord in the ovary a given population in a given time period
Exact source: MP:0012411
